GOBP_LEUKOCYTE_ACTIVATION_INVOLVED_IN_INFLAMMATORY_RESPONSE
Mus musculus, MSigDB 2026.2.Mm, GO biological process

leukocyte activation involved in inflammatory response

Exact source: GO:0002269

Members (54):
- Ager (advanced glycosylation end product-specific receptor)
- Aif1 (allograft inflammatory factor 1)
- App (amyloid beta precursor protein)
- Atm (ataxia telangiectasia mutated)
- C1qa (complement component 1, q subcomponent, alpha polypeptide)
- C5ar1 (complement component 5a receptor 1)
- Calhm2 (calcium homeostasis modulator family member 2)
- Casp1 (caspase 1)
- Clu (clusterin)
- Csf1r (colony stimulating factor 1 receptor)
- Cst7 (cystatin F (leukocystatin))
- Ctsc (cathepsin C)
- Cx3cl1 (C-X3-C motif chemokine ligand 1)
- Cx3cr1 (C-X3-C motif chemokine receptor 1)
- Fpr2 (formyl peptide receptor 2)
- Fpr3 (formyl peptide receptor 3)
- Grn (granulin)
- Hspa4 (heat shock protein family A (Hsp70) member 4)
- Ifng (interferon gamma)
- Ifngr1 (interferon gamma receptor 1)
- Ifngr2 (interferon gamma receptor 2)
- Il10 (interleukin 10)
- Il10ra (interleukin 10 receptor, alpha)
- Il13 (interleukin 13)
- Il33 (interleukin 33)
- Il4 (interleukin 4)
- Itgam (integrin alpha M)
- Jak2 (Janus kinase 2)
- Jun (Jun proto-oncogene, AP-1 transcription factor subunit)
- Kcnj8 (potassium inwardly-rectifying channel, subfamily J, member 8)
- Kcnn4 (potassium intermediate/small conductance calcium-activated channel, subfamily N, member 4)
- Ldlr (low density lipoprotein receptor)
- Lrrk2 (leucine-rich repeat kinase 2)
- Mir7116 (microRNA 7116)
- Mmp8 (matrix metallopeptidase 8)
- Naglu (alpha-N-acetylglucosaminidase (Sanfilippo disease IIIB))
- Nampt (nicotinamide phosphoribosyltransferase)
- Nr1d1 (nuclear receptor subfamily 1, group D, member 1)
- Snca (synuclein, alpha)
- Sphk1 (sphingosine kinase 1)
- Stap1 (signal transducing adaptor family member 1)
- Syt11 (synaptotagmin XI)
- Tafa3 (TAFA chemokine like family member 3)
- Tlr1 (toll-like receptor 1)
- Tlr2 (toll-like receptor 2)
- Tlr3 (toll-like receptor 3)
- Tlr4 (toll-like receptor 4)
- Tlr6 (toll-like receptor 6)
- Tlr9 (toll-like receptor 9)
- Tnf (tumor necrosis factor)
- Trem2 (triggering receptor expressed on myeloid cells 2)
- Trpv1 (transient receptor potential cation channel, subfamily V, member 1)
- Ttbk1 (tau tubulin kinase 1)
- Tyrobp (TYRO protein tyrosine kinase binding protein)
